Organism: Homo sapiens
Source: Harmonizome dataset GO Biological Process Annotations 2023
Set type: biological process
Association: gene-biological process associations from curated gene annotations
Measurement: association by literature curation

Genes (44):
FGFR2 FUZ TBX4 SPEF2 CYP26B1 HHIP MEGF8 HOXB4 PDGFRA HOXB3 HOXD9 HOXA4 HOXD4 RFLNB OSR2 ALX1 HOXB9 HOXC4 LRP5 LTF HOXA9 DYNC2I1 TGFBR1 ANKRD11 HOXD3
IFITM5 HOXC9 RFLNA LAMA5 SFRP4 ATG9B ATG9A WWOX MMP13 TFAP2A SIX1 DSCAML1 FGFR3 SOX11 RAB33B FGFR1 SKI HOXA3 FBN2

Gene set: skeletal system morphogenesis
The process in which the anatomical structures of the skeleton are generated and organized. (Gene Ontology, GO_0048705)
Link: http://amigo.geneontology.org/amigo/term/GO_0048705
